Gene list: Ileus (HP:0002595)
Species: Homo sapiens
Database: Enrichr library Human Phenotype Ontology
Set type: genes associated with a phenotype
Resource: http://www.human-phenotype-ontology.org/

Genes (9):
CFM1 GUCY2C FOXP3 FAH HMBS SLC6A8 CAVIN1 MTRFR CFTR
